Organism: Arabidopsis thaliana
Source: Gene Ontology annotations
Aspect: biological process
Evidence codes: IBA biological aspect of ancestor; IEA electronic annotation

Genes annotated directly (1):
- AT5G51170 (U6 snRNA phosphodiesterase-like protein): involved in, IEA; IBA

GO term: U6 snRNA 3'-end processing
Any process involved in forming the mature 3' end of a U6 snRNA molecule.
Identifier: GO:0034477
Synonyms: U6 snRNA 3' end processing
Parent terms: is a snRNA 3'-end processing
